Organism: Homo sapiens
Source: Harmonizome dataset Reactome Pathways 2024
Set type: pathway
Association: protein-pathway associations from curated pathways
Measurement: association by literature curation

Genes (15):
ADO, FMO1, TXN2, GADL1, MPST, CTH, CSAD, SQOR, CDO1, ETHE1, SLC25A10, TST, GOT2, SUOX, TSTD1

Gene set: Degradation of cysteine and homocysteine
Link: https://reactome.org/PathwayBrowser/#/R-HSA-1614558
